microRNA set: RP11-840I19.3
Species: Homo sapiens
Database: miEAA, NPInter mature

microRNAs (11):
- hsa-miR-154-3p
- hsa-miR-155-3p
- hsa-miR-216a-3p
- hsa-miR-27b-3p
- hsa-miR-3681-3p
- hsa-miR-450a-1-3p
- hsa-miR-487a-3p
- hsa-miR-491-3p
- hsa-miR-501-3p
- hsa-miR-502-5p
- hsa-miR-744-3p
